Gene set: Hallucinations
Species: Homo sapiens
Database: Harmonizome dataset DisGeNET Gene-Disease Associations
Description: Perceptions in a conscious and awake state in the absence of external stimuli which have qualities of real perception, in that they are vivid, substantial, and located in external objective space. (Human Phenotype Ontology, HP_0000738)
Link: https://www.disgenet.org/browser/0/1/0/C0544668
Set type: disease
Association: gene-disease associations curated from genetic association studies
Measurement: genetic association by data aggregation from genome-wide association and other genetic association studies

Genes (169):
DAOA, BCS1L, DRD3, USH1G, DTNBP1, PRNP, MLH3, HTRA2, ABCA7, HCRT, PSAP, MAPT, SLC52A2, TBC1D9, PPT1, MOG, C9orf72, PCDH15, SNCA, TARDBP, ADGRV1, FLNB, FAN1, EPCAM, HAL,
EBPL, SCN2A, APOL4, HTR6, DNAJC6, HTR2A, PINK1, PRRT2, DCAF17, MT-ND6, MED12, DRD1, SYNM, PRDM8, HLA-DRB1, TREM2, PIK3CA, RPS6KA3, MSH2, PRKN, APP, SOD1, DNM1L, ZNF365, CYP19A1,
NOTCH3, PSMD12, WFS1, MT-ND1, ATP13A2, ALDH5A1, SYN2, PSEN2, SORL1, BCKDHA, HOMER1, ARHGEF9, MYO7A, ALDH3B1, PAH, IL1B, TGFBR2, USO1, SEMA4A, GRIA1, JPH3, VWF, TNFSF14, DBT, COMT,
MLH1, CHCHD10, CHI3L1, GNAO1, USH1C, HLA-DQB2, ARSA, SLC6A3, TBP, HARS1, KCNQ3, CCKAR, CRLS1, DRD2, IGFALS, WAS, TOMM40, SLC52A3, P2RY11, CHRM3, VPS13C, CIB2, CPOX, WHRN, FMR1,
KRAS, SPART, CCK, TBK1, CYP27A1, USH2A, UPF3B, KCNQ2, LRRK2, ZDHHC9, PDZD7, REM1, GSTA1, MT-CO2, VEGFA, CCL11, APOL2, PVALB, ARSG, PSEN1, SEC14L2, HMBS, VCP, CTSH, ECM1,
MAOB, NXF1, SQSTM1, OPRK1, SLC6A19, GABRB3, SLC25A13, MT-ND4, ABCB1, ERBB4, CEP78, TNFSF4, LYST, SCN8A, OPA1, DNASE1L3, MT-CO3, CDH23, RPS20, RTN4R, NDP, BPTF, SLC6A4, UCHL1, CLRN1,
BMPR1A, GRN, HLA-DQB1, PMS2, PARK7, MT-ND5, MTHFR, TTC19, MT-CO1, PODXL, APOE, AKT1, ELK3, PMS1, FUS, BCKDHB, MSH6, CISD2, FOXP2
